# NPAS2 (neuronal PAS domain protein 2)

Organism: Homo sapiens
Source: ChEA3 tissue library, urinary
Content: genes co-expressed with the factor in samples of this tissue

Co-expressed genes (300):
ATP8B1, PPFIBP2, SERINC5, TMC7, ZNF846, VIPR1, FRY, TRAK1, DENND2D, FER1L4, ZNF321P, IKZF2, ENTPD3, BICDL2, ARHGAP32, SGPL1, HSD17B2, ZNF552, ACP6, BTBD16, BCAS1, INPP4B, PTK6, TMEM63A, MCTP2,
TRERF1, ATP2C2, CYP4F12, RHBDL2, IQANK1, SLC14A1, TBX3, ACOXL, DIP2C-AS1, ICA1, TMPRSS4, ST3GAL5, OSBPL2, SH3TC2, ZNF626, ANKMY1, ELK4, POF1B, RP11-507K12.1, NFAT5, PIK3C2B, FAM174B, LONP2, TMEM154, RP11-332O19.2,
MAST4, ZNF440, MEAK7, AAK1, ARFGEF3, SORL1, ACER2, SDR42E1, ACTR3C, REL, CRIPTOP5, SIDT1, ADGRF1, RP1-95L4.2, GCNT4, ATOSA, ZNF808, RPL37P1, SPATA31G1, NDUFS5P1, PSD4, TANC2, CYB5R2, CYP4Z2P, TET2,
EHF, EMP2, HPGD, RPS27P1, SMG1, CCSER1, SLC25A39P1, TMEM184A, LIMD1, SLC68A2P, DGKH, VSIG2, CDH1, TC2N, CTNND1, AP000769.1, ACSM6, ARAP2, DHRS2, FAM110C, RP11-255H23.2, RP11-354B3.1, B4GALT4, RAB11FIP1P1, DDX18P5,
SAMD12, SMAD3, CARD11, ERBB3, IRAG2, MR1, PLEKHA7, RP11-393I2.2, ZNF600, RP11-420A21.1, LCOR, CMYA5, MPZL2, ZNF586, USP31, CFAP44, COX6CP18, HS3ST1, CYP3A5, KLF3, BLCAP, CTD-2331H12.5, KLF5, ZDHHC20, USP3,
ZNF816, ANKRD20A5P, SPDYE5, NADSYN1, CROT, NIPAL2, ZNF562, PLB1, MOB3C, CAPN5, GCOM1, SMG1P1, MROH1, VPS13D, DTX4, MST1R, NAALADL2, KIF28P, ADAD1P2, PADI3, RPL18P10, GCSAM, DGKA, VSIG10, ZNF528,
AC006461.2, JMJD7-PLA2G4B, ZNF561, ABCC3, C1orf116, HECTD2, OR5P3, FAT1, TBC1D8, LYPD6B, ARL14, CDC42EP3P1, SACK1F, CACNA1D, RP11-188C12.2, MAML3, GSDMB, LIPH, ETV6, AHR, RCAN3, SPG11, KRR1P1, ARID1B, MKNK1,
IL9R, ARHGAP27, RP11-386M24.5, THRB, ZNF701, TMEM181, TTC6, MARCKSL1P1, STK32A, LY75, PROM2, ACSL5, CAB39L, OR5P2, RAPGEFL1, B3GNT3, BNIP3P42, ZNF611, BMP3, PPARG, TPM3P9, RP5-1049G16.4, RABGAP1L, RP11-274B21.1, ZNF320,
GAREM1, RPS12P26, SRPX2, FDPSP7, SYTL4, DDI2, AC006116.20, ESRP2, BNIP3P39, ZNF442, TNFAIP2, RP11-56B16.1, ERN2, ZNF217, MLYCD, UGT1A13P, HAS3, NPAP1, SPOCD1, AGO4, ZNF91, SYTL2, RP13-104F24.1, IPO5P1, KRTAP5-7,
RP11-631M21.7, RP11-927P21.5, TATDN2P2, KRT87P, TNFSF15, APOL1, C3orf52, AC012501.3, MAP3K5, CD46, ANXA10, KMT2C, TULP4, BRWD1P3, TRIM66, OR5P1P, STAT6, ESR2, SNX33, PSMD10P1, RAPH1, AP1G2, OMG, SLC38A2, RP11-793H13.12,
CATSPERB, CYP19A1, RP13-104F24.3, PRDM2, GRHL3, ACOT11, OVOL1, RPL17P25, KRTAP5-9, GAPDHP42, ANKRD20A11P, CAST, TRIM38, INO80D, PLEKHM1P1, FOSL2, SPRED2, NIPAL1, RP1-315G1.1, FAM13A, WASH5P, RP11-17E4.1, NT5C2, APOL4, IKBKB,
RP11-32A1.2, ZNF737, RRN3P3, ATF7IP2, CNTN3, BNIP3P25, KNOP1P2, ZNF439, ADGB, PATJ, SPDYE16, ZNF75BP, ITPRIPL2, ARFGEF1, KARS1P1, RP11-665C16.1, PRKY, ZNF160, MAPK10, ZBTB7C, BNIP3P8, RP11-705C15.2, ABCA6, DGAT2, SPDYE10
